# mRNA 5'-triphosphate monophosphatase activity

Organism: Bos taurus
Source: Gene Ontology annotations
Aspect: molecular function
Evidence codes: IEA electronic annotation

A 5'-end triphospho-[mRNA] + H2O = a 5'-end diphospho-[mRNA] + H+ + phosphate.

Genes annotated directly (1):
- RNGTT (RNA guanylyltransferase and 5'-phosphatase): enables, IEA

Identifier: GO:0140818
Synonyms: mRNA 5'-phosphatase activity
Parent terms: is a polynucleotide 5'-phosphatase activity; is a pyrophosphatase activity; is a catalytic activity, acting on RNA
